# Sinoatrial node, Heart

Organism: Mus musculus
Source: singleCellBase
Tissue: Heart

Markers, PMID 31320323 (6):
- Bmp4 (bone morphogenetic protein 4)
- Hcn4 (hyperpolarization-activated, cyclic nucleotide-gated K+ 4)
- Isl1 (ISL1 transcription factor, LIM/homeodomain)
- Smoc2 (SPARC related modular calcium binding 2)
- Tbx18 (T-box18)
- Tbx3 (T-box 3)

Papers: Nkx2-5 defines a subpopulation of pacemaker cells and is essential for the physiological function of the sinoatrial node in Mouse
